Drugs and their targets in the Therapeutic Target Database (DSigDB)
Organism: Homo sapiens
Each line gives the genes, then the name.

inhibitor of SRD5A1 -> CHEMBL55261
inhibitor of SRD5A1, SRD5A2 -> CHEMBL203352
inhibitor of SRD5A1, SRD5A2 -> FK-143
inhibitor of SRD5A1, SRD5A2 -> CHEMBL201138
inhibitor of SRD5A1, SRD5A2 -> CHEMBL201736
inhibitor of SRD5A1, SRD5A2 -> CHEMBL79036
inhibitor of SRD5A1, SRD5A2 -> CHEMBL201762
inhibitor of SRD5A1, SRD5A2 -> CHEMBL382214
inhibitor of SRD5A1, SRD5A2 -> CHEMBL202871
inhibitor of SRD5A1, SRD5A2 -> CHEMBL24470
inhibitor of SRD5A1, SRD5A2 -> 4-(4-phenoxybenzoyl)benzoic Acid
inhibitor of SRD5A1, SRD5A2, CYP17A1 -> CHEMBL309703
inhibitor of SRD5A2 -> CHEMBL382649
inhibitor of SRD5A2 -> 4-[4-(benzoylamino)benzoyl]benzoic acid
inhibitor of SRD5A2 -> CHEMBL370016
inhibitor of SRD5A2 -> CHEMBL201425
inhibitor of SRD5A2 -> 4-[4-(benzylamino)benzoyl]benzoic Acid
drug s of SST -> 2-Aminoethanethiol
activator of SST -> Somatoprim
inhibitor of SSTR1 -> CHEMBL414717
inhibitor of SSTR1 -> CHEMBL268448
inhibitor of SSTR1 -> CHEMBL406559
inhibitor of SSTR1 -> CHEMBL411860
inhibitor of SSTR1 -> CHEMBL438576
inhibitor of SSTR1 -> CHEMBL413442
inhibitor of SSTR1 -> CHEMBL384195
inhibitor of SSTR1 -> CHEMBL264839
inhibitor of SSTR1 -> CHEMBL411002
inhibitor of SSTR1 -> CHEMBL407125
inhibitor of SSTR1 -> CHEMBL414716
inhibitor of SSTR1 -> CHEMBL265120
inhibitor of SSTR1 -> CHEMBL410428
inhibitor of SSTR1 -> CHEMBL427658
inhibitor of SSTR1 -> CHEMBL415143
inhibitor of SSTR1 -> CHEMBL408611
inhibitor of SSTR1, SSTR3 -> CHEMBL413419
inhibitor of SSTR1, SSTR3 -> CHEMBL386023
inhibitor of SSTR1, SSTR3 -> CHEMBL385811
inhibitor of SSTR1, SSTR3 -> CHEMBL438630
inhibitor of SSTR2 -> CHEMBL438247
